Organism: Homo sapiens
Source: Harmonizome dataset Pathway Commons Protein-Protein Interactions
Set type: interacting protein
Association: protein-protein associations from low-throughput or high-throughput protein-protein interaction data
Measurement: association by data aggregation

Genes (45):
IGKC FKBP2 C1S C4B PTPN5 C1R PDE4B C1QB NLRP1 SETX ERVK-10 CRP PTX3 SPEF2 QDPR FN1 CP MACF1 CLU KRT9 MOCOS TXNDC2 C4A ROBO3 TNS3
RRP1B SMPDL3A HBA2 C1QA CNMD TTR DNTT LRP1 KRT1 SACK1C SERTAD3 APOC1 FAM169A FGA KRT16 SAFB2 APOA1 ABCA6 APOC3 C2

Gene list: C1QC
complement component 1, q subcomponent, C chain. This gene encodes a major constituent of the human complement subcomponent C1q. C1q associates with C1r and C1s in order to yield the first component of the serum complement system. A deficiency in C1q has been associated with lupus erythematosus and glomerulonephritis. C1q is composed of 18 polypeptide chains: six A-chains, six B-chains, and six C-chains. Each chain contains a collagen-like region located near the N-terminus, and a C-terminal globular region. The A-, B-, and C-chains are arranged in the order A-C-B on chromosome 1. This gene encodes the C-chain polypeptide of human complement subcomponent C1q. Alternatively spliced transcript variants that encode the same protein have been found for this gene. [provided by RefSeq, Jul 2008] (NCBI Entrez Gene Database, 714)
Link: http://www.ncbi.nlm.nih.gov/gene/714
